Phenotype: Skin tags
Species: Homo sapiens
Database: Human Phenotype Ontology gene annotations
Description: Cutaneous skin tags also known as acrochorda or fibroepithelial polyps are small benign tumors that may either form secondarily over time primarily in areas where the skin forms creases, such as the neck, armpit or groin or may also be present at birth, in which case they usually occur in the periauricular region.
Identifier: HP:0010609
Synonyms: Acrochorda
Parent terms: is a Localized skin lesion
Child terms with annotated genes: Preauricular skin tag (84)

Genes with this phenotype in their diseases (17):
- NSMCE2 (NSE2 SUMO ligase component of SMC5/6 complex): Seckel syndrome 10 (OMIM:617253)
- ANTXR1 (ANTXR cell adhesion molecule 1): GAPO syndrome (ORPHA:2067, frequent)
- LRRC7 (leucine rich repeat containing 7): autosomal dominant intellectual developmental disorder 77 (OMIM:621415, 1/1)
- FGFR3 (fibroblast growth factor receptor 3): severe achondroplasia-developmental delay-acanthosis nigricans syndrome (OMIM:616482, 1/4)
- FLCN (folliculin): Birt-Hogg-Dubé syndrome (ORPHA:122, very frequent)
- FGFR2 (fibroblast growth factor receptor 2): Beare-Stevenson cutis gyrata syndrome (OMIM:123790, 1/1)
- PUF60 (poly(U) binding splicing factor 60): 8q24.3 microdeletion syndrome (ORPHA:508488, occasional)
- PTCH1 (patched 1): basal cell nevus syndrome 1 (OMIM:109400)
- RIPK4 (receptor interacting serine/threonine kinase 4): Bartsocas-Papas syndrome 1 (OMIM:263650, 1/1)
- AIP (AHR interacting HSP90 co-chaperone): Acromegaly (ORPHA:963, frequent)
- GPR101 (G protein-coupled receptor 101): Acromegaly (ORPHA:963, frequent)
- PTEN (phosphatase and tensin homolog): Cowden syndrome 1 (OMIM:158350)
- PIK3CA (phosphatidylinositol-4,5-bisphosphate 3-kinase catalytic subunit alpha): CLOVES syndrome (ORPHA:140944, occasional); Cowden syndrome 5 (OMIM:615108)
- FOXI3 (forkhead box I3): craniofacial microsomia 2 (OMIM:620444, 1/10)
- FGF3 (fibroblast growth factor 3): Deafness with labyrinthine aplasia, microtia, and microdontia (ORPHA:90024, occasional); deafness with labyrinthine aplasia, microtia, and microdontia (OMIM:610706)
- PRDM10 (PR/SET domain 10): Birt-Hogg-Dubé syndrome (ORPHA:122, very frequent)
- MED12 (mediator complex subunit 12): FG syndrome 1 (OMIM:305450)

Further genes annotated to more specific terms (83):
- ALX1 (ALX homeobox 1)
- ALX3 (ALX homeobox 3)
- ANKRD11 (ankyrin repeat domain 11)
- ARID1B (AT-rich interaction domain 1B)
- B3GLCT (beta 3-glucosyltransferase)
- BCOR (BCL6 corepressor)
- BRF1 (BRF1 general transcription factor IIIB subunit)
- CACHD1 (cache domain containing 1)
- CCDC22 (CCC complex scaffolding subunit CCDC22)
- CDK4 (cyclin dependent kinase 4)
- CHD7 (chromodomain helicase DNA binding protein 7)
- CHN1 (chimerin 1)
- COL2A1 (collagen type II alpha 1 chain)
- CPLX1 (complexin 1)
- CTBP1 (C-terminal binding protein 1)
- CTNND2 (catenin delta 2)
- DACT1 (dishevelled binding antagonist of beta catenin 1)
- DPYSL5 (dihydropyrimidinase like 5)
- EDN1 (endothelin 1)
- EDNRA (endothelin receptor type A)
- EFTUD2 (elongation factor Tu GTP binding domain containing 2)
- EXT2 (exostosin glycosyltransferase 2)
- EYA1 (EYA transcriptional coactivator and phosphatase 1)
- FGD1 (FYVE, RhoGEF and PH domain containing 1)
- FGFR1 (fibroblast growth factor receptor 1)
- FGFRL1 (fibroblast growth factor receptor like 1)
- FLNB (filamin B)
- FN1 (fibronectin 1)
- GLI2 (GLI family zinc finger 2)
- GNAI3 (G protein subunit alpha i3)
- GPC3 (glypican 3)
- H4C3 (H4 clustered histone 3)
- H4C5 (H4 clustered histone 5)
- H4C9 (H4 clustered histone 9)
- HNRNPU (heterogeneous nuclear ribonucleoprotein U)
- IRX5 (iroquois homeobox 5)
- KDM6A (lysine demethylase 6A)
- KIF7 (kinesin family member 7)
- KMT2D (lysine methyltransferase 2D)
- KRAS (KRas proto-oncogene, GTPase)
- LETM1 (leucine zipper and EF-hand containing transmembrane protein 1)
- LRP5 (LDL receptor related protein 5)
- MAFB (MAF bZIP transcription factor B)
- MED13L (mediator complex subunit 13L)
- MED16 (mediator complex subunit 16)
- MSL3 (MSL complex subunit 3)
- NAA10 (N-alpha-acetyltransferase 10, NatA catalytic subunit)
- NDC1 (NDC1 transmembrane nucleoporin)
- NSD2 (nuclear receptor binding SET domain protein 2)
- ODC1 (ornithine decarboxylase 1)
- PIGS (phosphatidylinositol glycan anchor biosynthesis class S)
- PLCB4 (phospholipase C beta 4)
- POLR1B (RNA polymerase I subunit B)
- POLR1C (RNA polymerase I and III subunit C)
- POLR1D (RNA polymerase I and III subunit D)
- PRMT7 (protein arginine methyltransferase 7)
- RAP1B (RAP1B, member of RAS oncogene family)
- SALL1 (spalt like transcription factor 1)
- SALL4 (spalt like transcription factor 4)
- SEMA3E (semaphorin 3E)
- SEMA5A (semaphorin 5A)
- SF3B2 (splicing factor 3b subunit 2)
- SF3B4 (splicing factor 3b subunit 4)
- SIX1 (SIX homeobox 1)
- SIX5 (SIX homeobox 5)
- SLC4A10 (solute carrier family 4 member 10)
- SMARCA2 (SWI/SNF related BAF chromatin remodeling complex subunit ATPase 2)
- SNRPN (small nuclear ribonucleoprotein polypeptide N)
- STAG2 (STAG2 cohesin complex component)
- SVBP (small vasohibin binding protein)
- TASP1 (taspase 1)
- TCOF1 (treacle ribosome biogenesis factor 1)
- TMEM260 (transmembrane protein 260)
- TXNL4A (thioredoxin like 4A)
- UBE3B (ubiquitin protein ligase E3B)
- VPS13B (vacuolar protein sorting 13 homolog B)
- VPS35L (VPS35 endosomal protein sorting factor like)
- WASHC5 (WASH complex subunit 5)
- WBP11 (WW domain binding protein 11)
- WHCR (Wolf-Hirschhorn syndrome)
- WLS (Wnt ligand secretion mediator)
- ZFX (zinc finger protein X-linked)
- ZNF668 (zinc finger protein 668)
